# sensory perception (GO:0007600)

Organism: Danio rerio
Source: FishEnrichr library GO Biological Process 2018
Set type: genes annotated to a Gene Ontology biological process

Genes (19):
- pdyn (prodynorphin)
- adcyap1b (adenylate cyclase activating polypeptide 1b)
- pnocb (prepronociceptin b)
- oprk1 (opioid receptor, kappa 1)
- nipsnap1 (nipsnap homolog 1 (C. elegans))
- cdh23 (cadherin related 23)
- cx55
- oprl1 (opiate receptor-like 1)
- clrn1 (clarin 1)
- cep131 (centrosomal protein 131)
- slc17a8 (solute carrier family 17 member 8)
- penka (proenkephalin a)
- oprm1 (opioid receptor, mu 1)
- taar13c (trace amine associated receptor 13c)
- adcyap1a (adenylate cyclase activating polypeptide 1a)
- pnoca (prepronociceptin a)
- ush1c (Usher syndrome 1C)
- gnas (GNAS complex locus)
- penkb (proenkephalin b)
